Organism: Homo sapiens
Source: Probes & Drugs

Targets (8):
- ALDH1A1 (aldehyde dehydrogenase 1 family member A1): biochemical pActivity 4.6
- CYP1A2 (cytochrome P450 family 1 subfamily A member 2): cellular pActivity 5.7
- CYP2B6 (cytochrome P450 family 2 subfamily B member 6): biochemical pActivity 5.08; cellular pActivity 6.22
- CYP3A4 (cytochrome P450 family 3 subfamily A member 4): biochemical pActivity 4.45; cellular pActivity 5.23
- FTL (ferritin light chain): biochemical pActivity 4.45
- NR1I2 (nuclear receptor subfamily 1 group I member 2): cellular pActivity 4.52
- PFF0160C: inhibitor
- PTGES2 (prostaglandin E synthase 2): biochemical pActivity 5.03

Compound: ARTEMISININ
